GO term: NAD(P)HX epimerase activity
Species: Sus scrofa
Database: Gene Ontology annotations
Description: Catalysis of the reactions: (6R)-NADHX = (6S)-NADHX and (6R)-NADPHX = (6S)-NADPHX.
Identifier: GO:0052856
Parent terms: is a racemase and epimerase activity
Aspect: molecular function
Evidence codes: IBA biological aspect of ancestor; IEA electronic annotation; ISS sequence or structural similarity

Genes annotated directly (2):
- NAXE (NAD(P)HX epimerase): enables, IEA; IBA; ISS
- YJEFN3 (YjeF N-terminal domain containing 3): enables, IBA
